PMC5669809 F3
Homo sapiens, Enrichr library PFOCR Pathways 2023

Study: PMC5669809
Set type: genes read from a pathway figure of a published paper
Resource: https://pfocr.wikipathways.org/

Genes (10):
CD40, CD28, CD86, BAX, MTOR, CTLA4, CD80, JAK3, PTEN, APC
